Organism: Homo sapiens
Source: Rat Genome Database disease ontology annotations
Evidence codes: IAGP association of genotype and phenotype; IEP expression pattern

Genes annotated directly (9):
- TRAF6 (TNF receptor associated factor 6): disease progression, IEP PMID:20164024
- SOCS1 (suppressor of cytokine signaling 1): severity, IEP PMID:20164024
- KMT2C (lysine methyltransferase 2C): IEP PMID:25633166
- ACKR3 (atypical chemokine receptor 3): disease progression, IEP PMID:16494043
- XRCC1 (X-ray repair cross complementing 1): susceptibility, IAGP PMID:24956286; IAGP PMID:27808358
- TSC2 (TSC complex subunit 2): IAGP from ClinVar PMID:12235314
- UBR5 (ubiquitin protein ligase E3 component n-recognin 5): exacerbates, IEP PMID:32468011
- CTTN (cortactin): disease progression, IEP PMID:29654156
- CXCR4 (C-X-C motif chemokine receptor 4): disease progression, IEP PMID:16494043

Further genes annotated to more specific terms (24):
- ADA (adenosine deaminase)
- CAT (catalase)
- CDC73 (cell division cycle 73)
- CDKN1A (cyclin dependent kinase inhibitor 1A)
- CHD4 (chromodomain helicase DNA binding protein 4)
- EGFR (epidermal growth factor receptor)
- ERBB2 (erb-b2 receptor tyrosine kinase 2)
- ERBB3 (erb-b2 receptor tyrosine kinase 3)
- ERBB4 (erb-b2 receptor tyrosine kinase 4)
- FOXL2 (forkhead box L2)
- GPX1 (glutathione peroxidase 1)
- MAP2K4 (mitogen-activated protein kinase kinase 4)
- MIR10A (microRNA 10a)
- MIR136 (microRNA 136)
- MIR21 (microRNA 21)
- MIR31 (microRNA 31)
- MLH1 (mutL homolog 1)
- MMP2 (matrix metallopeptidase 2)
- MSH2 (mutS homolog 2)
- NAT2 (N-acetyltransferase 2)
- PLCG1 (phospholipase C gamma 1)
- PTGER2 (prostaglandin E receptor 2)
- RELA (RELA proto-oncogene, NF-kB subunit)
- XDH (xanthine dehydrogenase)

Disease: laryngeal carcinoma
A larynx cancer that has material basis in epithelial cells.
Identifier: DOID:2600
Synonyms: carcinoma of larynx
Parent terms: is a larynx cancer; is a carcinoma
Child terms with annotated genes: laryngeal squamous cell carcinoma (26)
